Organism: Oryza sativa
Source: Plant Cell Marker DataBase
Tissue: plant embryo

Markers, experimental evidence (1):
- LOC_Os01g59120: PMID 19921249

Cell type: embryo endodermis, plant embryo
Plant Ontology: PO:0005015
